CRYPTOTANSHINONE
Homo sapiens, Probes & Drugs

Targets (15):
- ALDH1A1 (aldehyde dehydrogenase 1 family member A1): biochemical pActivity 4.82
- BLM (BLM RecQ like helicase): biochemical pActivity 4.4
- CASP7 (caspase 7): biochemical pActivity 4.6
- CYP3A4 (cytochrome P450 family 3 subfamily A member 4): biochemical pActivity 4.8
- FBXO3 (F-box protein 3): biochemical pActivity 5.4
- FFP: biochemical pActivity 4.7
- FTL (ferritin light chain): biochemical pActivity 4.45
- HPGD (15-hydroxyprostaglandin dehydrogenase): biochemical pActivity 4.62
- HSD17B10 (hydroxysteroid 17-beta dehydrogenase 10): biochemical pActivity 4.6
- KDM4E (lysine demethylase 4E): biochemical pActivity 4.45
- KMT2A (lysine methyltransferase 2A): biochemical pActivity 4.7
- MAPT (microtubule associated protein tau): biochemical pActivity 5.25
- MEN1 (menin 1): biochemical pActivity 4.7
- RECQL (RecQ like helicase): biochemical pActivity 4.45
- REP: biochemical pActivity 5.05
